Organism: Homo sapiens
Source: ENCORI (starBase), predicted sites supported by Argonaute CLIP-seq

Targets (1549):
AAGAB, AAR2, AASDHPPT, ABCA2, ABCB8, ABHD13, ABHD17B, ABHD2, ABHD4, ABL1, ABLIM1, AC004687.2, AC005520.1, AC008695.1, AC012254.2, AC026464.6, AC068946.2, AC093512.2, AC093884.1, AC104581.2, ACADVL, ACAP2, ACSL4, ACTR2, ACVR1,
ACVR2A, ACVR2B, ADAM10, ADAM9, ADAMTS4, ADAR, ADCY6, ADD1, ADGRB3, ADGRF5, ADGRL1, ADGRL2, ADK, ADSS2, AEN, AFF1, AFF4, AHR, AIP, AJAP1, AJUBA, AK3, AKAP1, AKAP11, AKAP6,
AL135905.2, AL162417.1, AL358472.7, AL391628.1, ALB, ALDH6A1, ALDOA, ALKBH5, ALPK3, AMER2, AMMECR1L, AMOTL2, ANGEL2, ANK2, ANK3, ANKFY1, ANKIB1, ANKRD27, ANKRD40, ANKRD52, ANLN, ANP32B, ANTXR2, AP001931.2, AP1S3,
AP2B1, APBB2, APC, APLP2, APOOL, APPBP2, APPL1, APRT, ARCN1, ARF4, ARFGEF3, ARHGAP12, ARHGAP29, ARHGEF12, ARHGEF2, ARHGEF3, ARHGEF7, ARID2, ARID5B, ARL6IP5, ARPP19, ARRDC3, ARRDC4, ASAP1, ASB1,
ASH1L, ASIC1, ASPNAT, ASPRV1, ASXL2, ATF1, ATF7IP, ATG14, ATG16L1, ATG4A, ATG9A, ATP1A2, ATP1B3, ATP2A2, ATP2B4, ATP5IF1, ATP5MK, ATP6V1D, ATP6V1H, ATP9A, ATRNL1, ATXN1, ATXN1L, ATXN2L, ATXN7,
AZIN1, B3GALT2, B3GNT2, B4GALT1, BAG1, BAG4, BASP1, BCAT2, BCL11B, BCL2, BCL2L12, BDKRB2, BDNF, BET1L, BICRA, BICRAL, BLTP3A, BOD1L1, BRD4, BRINP1, BRPF3, BRWD1, BRWD3, BSDC1, BTBD3,
BTRC, BUD23, C11orf24, C11orf68, C18orf54, C19orf12, C1orf115, C1orf159, C1orf198, C1orf21, C21orf91, C2orf72, C5orf22, CAB39, CABLES1, CACNA2D1, CACNA2D2, CACNB1, CACNB2, CACNB4, CACTIN, CALD1, CALM1, CALU, CAMK2D,
CAMK2G, CAMK2N1, CAMSAP2, CAPN7, CAPNS1, CAPZA1, CASP2, CASP3, CASTOR2, CAV1, CBFA2T3, CBLN4, CBR4, CBX5, CCDC25, CCDC88A, CCDC88C, CCL22, CCN1, CCNA1, CCND1, CCND2, CCNG1, CCNG2, CCR7,
CCSAP, CD164, CD2AP, CD47, CD55, CD59, CDC27, CDC37, CDC40, CDC42BPG, CDC42EP3, CDC42EP4, CDC42SE1, CDC42SE2, CDCA8, CDK18, CDK2, CDKN1B, CDKN2C, CDON, CDV3, CEBPA, CELF1, CELF2, CELSR2,
CENPL, CENPQ, CEP170, CEP170B, CEP350, CEP85L, CEP97, CERS2, CFL1, CGGBP1, CGNL1, CHAC1, CHAMP1, CHD2, CHD7, CHIC1, CHMP1B, CHORDC1, CHP1, CHST10, CILK1, CIPC, CIT, CLCC1, CLEC11A,
CLEC16A, CLIP4, CLN6, CLPTM1L, CLTC, CLVS2, CNEP1R1, CNN3, CNNM3, CNOT6L, CNOT9, COA4, COG8, COL13A1, COL25A1, COL4A2, COL5A1, COQ8A, CORO1C, COTL1, COX19, COX4I1, COX7B, CPEB2, CPEB4,
CPNE3, CPSF6, CPSF7, CPTP, CREB1, CREB3L1, CREB3L2, CREBRF, CREG1, CREG2, CRKL, CRNKL1, CROT, CRYZ, CS, CSE1L, CSF1, CSRNP1, CSRNP3, CSRP3, CTDSP1, CTDSP2, CTDSPL, CTNND1, CTSB,
CTTN, CTTNBP2NL, CUL4A, CWC25, CXorf38, CYB561, CYCS, CYP51A1, CYRIB, DAB2, DAP, DBN1, DBR1, DCAF11, DCN, DCP2, DCTN3, DCUN1D1, DCUN1D4, DDAH1, DDB1, DDHD1, DDIT3, DDX21, DDX3X,
DENND11, DENND1A, DENND5A, DENND5B, DENND6A, DENR, DEPDC1, DGCR2, DHCR24, DIPK2A, DIXDC1, DLAT, DMWD, DNAJB1, DNAJB14, DNAJC13, DNMBP, DOCK1, DOCK10, DOCK3, DOCK4, DOCK9, DPYD, DPYSL3, DRAM1,
DSG2, DST, DSTYK, DTD2, DUSP16, DUSP22, DUSP3, DYNC1LI2, DYNLT3, E2F3, E2F5, EBF3, ECHDC1, ECT2, EDEM1, EDEM3, EEA1, EEFSEC, EFHD2, EFNA1, EFNA4, EFNB2, EFR3A, EGR3, EI24,
EIF2B1, EIF2S1, EIF2S2, EIF3A, EIF4B, EIF4EBP2, EIF4G1, EIF5, ELL2, ELMO2, ELOVL6, EMP1, ENTPD6, EOGT, EP300, EPAS1, EPB41L2, EPB41L3, EPB41L4B, EPHA3, EPS8, ERBB2, ERGIC1, ERLIN2, ERO1A,
ESCO2, ESRP2, ESYT1, ETS2, EVI5, EXOC4, EXT2, EXTL2, EZH1, FAABTP, FABP3, FADD, FADS1, FAF2, FAM111A, FAM13A, FAM167A, FAM168A, FAM168B, FAM171A1, FAM193B, FAM199X, FAM20B, FAM216A, FAM217B,
FAM222B, FAM43A, FAM81A, FASN, FASTK, FBN1, FBXO21, FBXO31, FBXW11, FBXW7, FCHO1, FEM1A, FEM1B, FEM1C, FGD4, FHL1, FILIP1, FKBP1B, FKBP5, FKBP9, FLII, FLNA, FLOT2, FLRT2, FLT1,
FN1, FNBP1, FNDC3B, FNIP1, FOSL2, FOXF2, FOXK2, FOXN2, FOXN3, FOXO1, FOXO3, FOXP1, FOXP2, FOXQ1, FOXRED2, FRMD5, FRRS1, FRS2, FSCN1, FXN, FXR1, FYCO1, FYN, FZD3, FZD5,
G6PC2, G6PD, GABARAPL2, GABRA1, GADD45A, GALNT2, GALNT7, GAN, GANAB, GATAD1, GATAD2B, GBP1, GCC1, GCOM1, GDE1, GDI1, GET1, GFPT1, GFRA1, GGA2, GID4, GIGYF1, GINM1, GIT2, GJC1,
GLB1, GLO1, GLS, GMFB, GMNN, GNA11, GNA13, GNAI2, GNAI3, GNAO1, GNAQ, GNAS, GNG12, GNPTAB, GNS, GOLGA7, GOLGA8A, GOLGA8B, GOLGB1, GOLPH3L, GOSR2, GPAM, GPC1, GPC3, GPHN,
GPI, GPM6B, GPR107, GPRC5A, GPRC5B, GRB2, GRHL2, GRIA1, GRK3, GRSF1, GSE1, GTF2A1, GTPBP2, GXYLT1, H2AZ2, H2BC5, H3-3B, HAS2, HBEGF, HBP1, HCFC1, HCN3, HDAC1, HDAC7, HDGFL3,
HDHD2, HEG1, HES1, HEY1, HGSNAT, HIF1A, HIF1AN, HILPDA, HIPK1, HK1, HMCN1, HMGCL, HMGCS1, HMGXB4, HMMR, HNRNPA2B1, HNRNPDL, HNRNPH2, HOOK3, HOXA10, HOXA5, HOXA9, HOXD13, HP1BP3, HS2ST1,
HSBP1, HSDL1, HSP90AA1, HSPA12A, HSPA13, HSPH1, HYCC1, HYCC2, IBA57, ID3, IDE, IGF1, IGF1R, IGF2BP1, IGF2BP3, IGFBP3, IGFBP5, IK, IL1RAP, IL21R, ILF3, ILRUN, IMPACT, INIP, INO80,
INPP5A, INPP5B, INPP5D, INSIG1, INSIG2, INTS6, IPO8, IPO9, IQCE, IQSEC1, IRF2BPL, IRF4, IRS1, IST1, ITGA1, ITGB8, ITPR1, ITPRIP, IVNS1ABP, JADE1, JKAMP, JMJD1C, JOSD1, JPH4, JPT2,
KALRN, KANSL3, KCMF1, KCNC3, KCNG3, KCTD13, KCTD16, KCTD2, KCTD3, KDELR2, KDM5A, KDM5B, KHDC4, KHDRBS3, KHSRP, KIAA1549, KIDINS220, KIF1A, KIF1B, KIF23, KIF26A, KIF3B, KIF5A, KIF5B, KLHDC10,
KLHDC2, KLHL12, KLHL28, KMT2A, KMT2C, KPNA3, KPNB1, KRAS, KRT19, KTN1, L1CAM, LAMB2, LAMC1, LAMP2, LAMTOR3, LASP1, LATS2, LCOR, LDB2, LDB3, LDHA, LEF1, LIFR, LIMS1, LIN7C,
LMTK3, LNPEP, LNX2, LPP, LRP1, LRP10, LRP3, LRRC58, LRRC8A, LRRFIP2, LSM14A, LTAP1, LTBP2, LTV1, LUZP1, LYSMD3, MAEA, MAF, MAFF, MAFG, MAL2, MAML1, MAML3, MAN1A2, MAP1A,
MAP1B, MAP2K1, MAP2K3, MAP3K2, MAP3K20, MAP3K3, MAP3K7, MAP4K4, MAP9, MAPK1, MAPKAPK2, MAPRE1, MAPRE2, MARCKS, MASP1, MAST3, MAST4, MASTL, MATCAP2, MATN3, MAVS, MBD3, MBLAC2, MBNL1, MBNL2,
MBOAT1, MCCC2, MCF2L2, MCFD2, MCL1, MCMBP, MCU, MDH1, MDM2, MDN1, ME2, MECOM, MED1, MED12L, MED13, MED14, MED21, MED22, MEF2D, MET, METTL13, METTL9, MFAP3, MFHAS1, MFSD2B,
MGLL, MGST1, MGST2, MIA2, MICAL3, MIDEAS, MIDN, MIEF2, MIER2, MIER3, MIGA1, MINDY3, MIOS, MITF, MKRN1, MLEC, MMD, MMS22L, MOAP1, MOB1B, MORF4L1, MORF4L2, MPHOSPH6, MPP1, MRPL19,
MRPL24, MRPL42, MRTFB, MSL1, MSN, MT1E, MT1M, MT2A, MT3, MTAP, MTCL2, MTDH, MTHFD2L, MTMR12, MTMR3, MTPN, MYADM, MYLK, MYO19, MYO1C, MYO5C, MYO9A, NAA16, NAA50, NABP1,
NACC1, NAGPA, NAMPT, NANP, NAP1L1, NAV1, NBN, NCALD, NCAM1, NCKAP1, NCOA4, NCS1, NDRG1, NECTIN1, NECTIN2, NEDD4, NEK7, NETO2, NEUROD1, NEXMIF, NF1, NFAT5, NHLRC3, NIBAN2, NKIRAS2,
NKX2-2, NLGN2, NLN, NME1-NME2, NME2, NOP56, NOTCH1, NOTCH2, NPHP3, NPNT, NPTXR, NR3C1, NRAS, NRCAM, NRN1, NRROS, NSD2, NSD3, NSG1, NSL1, NT5DC3, NTN4, NUAK1, NUDT16, NUDT21,
NUDT3, NUFIP2, NUMB, NUMBL, NUP160, NUP43, NUP50, NUS1, OGT, OLA1, OLFML2A, OLR1, ONECUT2, OPRM1, OSBP2, OVOL1, OXR1, OXSR1, PABPC4, PADI2, PAFAH1B1, PAIP1, PAIP2, PAK1, PAK2,
PALB2, PALLD, PALM2AKAP2, PALS1, PANK3, PAPOLA, PAQR8, PARD6B, PAX5, PC, PCBD1, PCDH18, PCDHA1, PCDHA10, PCDHA11, PCDHA12, PCDHA13, PCDHA2, PCDHA3, PCDHA4, PCDHA5, PCDHA6, PCDHA7, PCDHA8, PCDHA9,
PCDHAC1, PCDHAC2, PCDHGB7, PCED1A, PCGF5, PCMT1, PCNX1, PCSK1, PCSK9, PCYOX1, PDCL, PDE3A, PDE4B, PDE4D, PDE7A, PDF, PDGFRA, PDK1, PDK4, PDLIM5, PDP2, PDPN, PDS5B, PDZD8, PEAK1,
PEDS1, PEG10, PER2, PERP, PEX11B, PFAS, PFKFB2, PFKL, PFKM, PFN1, PFN2, PGAP1, PGAP4, PGK1, PGM1, PGR, PGRMC2, PHACTR2, PHACTR4, PHF12, PHF13, PHF19, PHF20, PHF20L1, PHF8,
PHTF2, PIGH, PIK3C2A, PIK3R1, PIK3R3, PIKFYVE, PKDCC, PKN2, PLAGL1, PLAGL2, PLCL1, PLEKHA7, PLEKHA8, PLEKHB2, PLEKHH2, PLOD2, PLP2, PLPBP, PLPPR2, PLSCR3, PLXNA2, PLXNA3, PLXND1, PMAIP1, PMEPA1,
PNMA2, PNPLA2, PNRC1, PODXL, POFUT1, POGK, POGLUT3, POLD1, POLR2H, POLR2M, POM121C, POMP, POU2F1, PPARG, PPIL2, PPIL4, PPM1F, PPME1, PPP1R12A, PPP1R12C, PPP1R15B, PPP1R21, PPP1R9B, PPP2R3A, PPP3CB,
PPP3R1, PPP4R3A, PPP6C, PRCP, PRDM16, PRDX6, PREPL, PRICKLE2, PRIMA1, PRKAA1, PRKACA, PRKACB, PRKAR1A, PRKCA, PRKCE, PRKD3, PRLR, PRMT5, PROK2, PRP4K, PRPF38B, PRRG1, PRTG, PRUNE2, PSKH1,
PSMD1, PSMD2, PSME3IP1, PSME4, PTAR1, PTCH1, PTDSS1, PTHLH, PTK7, PTP4A1, PTPMT1, PTPN21, PTPN9, PTPRB, PTPRG, PTPRM, PTPRN, PUM1, PURB, PVR, PWWP2A, PXN, PXYLP1, PYGO2, QKI,
QSER1, RAB13, RAB23, RAB2A, RAB35, RAB3GAP1, RAB3GAP2, RAB3IP, RAB40B, RAB5B, RAB6B, RAB7A, RAB8B, RAB9B, RABGAP1, RAC1, RAD23B, RALGDS, RANBP6, RAP1GAP2, RAP2A, RAP2B, RAPGEF2, RAPGEF5, RAPGEF6,
RARG, RASA1, RASA2, RASSF8, RAVER2, RBFOX1, RBM12B, RBM14, RBM15, RBM3, RBM39, RCAN1, RCAN3, RCC2, RCN1, RCOR1, RDH10, RDH11, RDX, RECK, REEP4, RETREG1, RETREG3, RFTN1, RFTN2,
RFWD3, RFX7, RGS2, RGS5, RHOB, RHOBTB1, RHOBTB3, RICTOR, RIMS3, RITA1, RLF, RLIM, RMND5A, RND3, RNF114, RNF14, RNF152, RNF157, RNF217, RNF40, RNF41, ROBO1, ROCK1, RPIA, RPL28,
RPL32, RPL36, RPL5, RPRD1A, RPS23, RPS6KA3, RRAGA, RRAGD, RRAS, RRBP1, RSF1, RTL10, RTL6, RTL8A, RTL8C, RTN4, RUBCN, RUFY2, S100A11, S100A16, S1PR2, SACS, SAMD10, SAMD4A, SATB1,
SATB2, SBDS, SCAF11, SCAF8, SCAMP4, SCARB2, SCD, SCML2, SCN9A, SCRN1, SDCBP, SEC22C, SEC23A, SEC61A1, SEH1L, SELENOI, SEPTIN11, SEPTIN7, SERINC1, SERINC3, SERINC5, SERTAD4, SESN2, SESN3, SET,
SF1, SFRP1, SGCB, SGK3, SGMS1, SGPL1, SGTA, SGTB, SH2B3, SH3BGRL, SH3BGRL3, SH3BP4, SH3BP5, SH3D19, SH3GLB1, SH3PXD2A, SH3PXD2B, SHANK2, SHC1, SHOC2, SIAH1, SIK1, SIK3, SIKE1, SIMC1,
SIN3B, SINHCAF, SIRT7, SIX1, SKIL, SLAIN2, SLC10A3, SLC12A5, SLC12A6, SLC1A2, SLC20A1, SLC25A1, SLC25A11, SLC25A24, SLC25A25, SLC25A38, SLC29A2, SLC2A8, SLC30A7, SLC33A1, SLC35A5, SLC35D1, SLC35E2B, SLC35G1, SLC36A1,
SLC36A4, SLC37A4, SLC39A1, SLC39A10, SLC39A6, SLC41A3, SLC44A1, SLC44A2, SLC44A5, SLC45A3, SLC46A1, SLC4A10, SLC50A1, SLC5A3, SLC61A1, SLC6A17, SLC6A6, SLC6A9, SLC7A11, SLC7A2, SLC7A6, SLCO3A1, SLF2, SLITRK4, SMAD7,
SMC4, SMC6, SMIM13, SMPD1, SNRK, SNRPN, SNTB1, SNTB2, SNURF, SNX16, SNX17, SNX27, SNX30, SOCS5, SOS2, SOX5, SP3, SPAST, SPATA13, SPEN, SPIN1, SPIN4, SPINT1, SPPL2A, SPRED2,
SPRY1, SPRYD3, SPSB1, SPTBN1, SPTBN2, SPTSSB, SRD5A1, SREBF2, SRF, SRPK1, SRPRB, SRSF6, SS18, SSH2, ST3GAL2, ST7, STARD13, STARD3, STARD7, STAT2, STAT5B, STK17B, STK35, STK38, STK40,
STOX2, STX17, STX3, STXBP1, STXBP5, SUPT16H, SUPT20H, SUPT4H1, SUPT6H, SURF4, SUSD6, SUV39H2, SV2B, SVIP, SWAP70, SYBU, SYDE1, SYNCRIP, SYNGR2, SYNJ1, SYNM, SYPL1, SYT11, SZRD1, TAB3,
TACC1, TAF12, TAF15, TAF4B, TAF8, TAOK1, TARBP1, TASOR2, TBC1D12, TBC1D22B, TBC1D2B, TBC1D4, TBL1X, TBL1XR1, TBR1, TBX5, TBXA2R, TCF4, TCF7L2, TEAD1, TESK1, TET3, TFAP2A, TFCP2, TFRC,
TGFBR1, TGIF2, TGOLN2, THBS1, THBS2, TIAM1, TIMMDC1, TIMP2, TIMP3, TKT, TLCD3A, TLN1, TM9SF4, TMBIM6, TMED1, TMED10, TMEM127, TMEM144, TMEM167B, TMEM170B, TMEM178B, TMEM198, TMEM237, TMEM245, TMEM248,
TMEM256-PLSCR3, TMPO, TMSB10, TNFAIP1, TNFAIP8, TNFSF9, TNPO1, TNRC6A, TNRC6B, TNS1, TNS3, TOB2, TOM1L1, TOMM20, TOP2A, TOPBP1, TOPORS, TOX4, TP53INP1, TPD52, TPM1, TPM2, TPP1, TPPP, TPT1,
TRAM2, TRAPPC1, TRDN, TRIB1, TRIB3, TRIM37, TRIM56, TRIM71, TRIO, TRIQK, TRNP1, TRPS1, TRUB1, TSC22D3, TSKU, TSN, TSNAX, TSPAN14, TSPAN7, TSPAN9, TSPYL1, TSPYL4, TTC14, TTC3, TTYH3,
TUBA1B, TUBA1C, TWIST1, TWSG1, TXNRD1, UBA3, UBE2A, UBE2B, UBE2G1, UBE2K, UBE2L3, UBE2N, UBE2T, UBE3C, UBFD1, UBR1, UBXN2B, UBXN7, UCK2, UNC13A, UNG, UQCC6, USP24, USP36, USP45,
USP46, USP6NL, USP9X, VAMP3, VAMP8, VANGL1, VANGL2, VAPA, VAT1, VCL, VCPKMT, VGLL3, VLDLR, VMA21, VPS26C, VPS37B, VPS37C, VSIG10, VSTM2L, WARS1, WASF2, WDR36, WDR44, WDR6, WDR82,
WIPI2, WNT5A, WSB1, WTAP, WWC3, XBP1, XIAP, XPO1, XPO6, YES1, YIPF4, YME1L1, YWHAE, YWHAG, YWHAQ, YY1AP1, ZBTB21, ZBTB24, ZBTB33, ZBTB34, ZBTB41, ZBTB44, ZBTB7A, ZBTB7B, ZC3H12C,
ZC3H4, ZCCHC14, ZCCHC3, ZDHHC17, ZDHHC5, ZEB1, ZFAND1, ZFAND3, ZFAND5, ZFC3H1, ZFHX4, ZFP36, ZFP36L1, ZFP36L2, ZFP91, ZHX1, ZIC2, ZIC5, ZMIZ1, ZMYM4, ZMYND8, ZNF189, ZNF22, ZNF254, ZNF264,
ZNF280B, ZNF410, ZNF439, ZNF451, ZNF460, ZNF532, ZNF585A, ZNF605, ZNF609, ZNF614, ZNF618, ZNF652, ZNF664, ZNF697, ZNF706, ZNF721, ZNF74, ZNF740, ZNF830, ZNF91, ZNRF3, ZRANB2, ZSCAN25, ZYX

microRNA: hsa-miR-1271-5p
